hemarthrosis
Mus musculus, Mouse Genome Informatics, Mammalian Phenotype annotations of single-gene genotypes

bleeding into a joint space

Identifier: MP:0005245
Synonyms: haemarthrosis
Parent terms: is a internal hemorrhage; is a abnormal joint physiology

Genes whose perturbation gives this phenotype (2):
- Gulo (gulonolactone (L-) oxidase): Gulo<tm1Mae>/Gulo<tm1Mae> PMID:10639167
- Fga (fibrinogen alpha chain): Fga<tm1Jld>/Fga<tm1Jld> PMID:7649481
